# Annuli extracellular matrix

Organism: Homo sapiens
Source: Enrichr library Jensen COMPARTMENTS
Set type: proteins located in a subcellular compartment
Resource: http://compartments.jensenlab.org/

Genes (48):
- ACAN (aggrecan)
- ADAMTS6 (ADAM metallopeptidase with thrombospondin type 1 motif 6)
- ATG12 (autophagy related 12)
- ATG3 (autophagy related 3)
- ATG4B (autophagy related 4B cysteine peptidase)
- ATG4C (autophagy related 4C cysteine peptidase)
- ATG7 (autophagy related 7)
- CARD10 (caspase recruitment domain family member 10)
- CARD16 (caspase recruitment domain family member 16)
- CARD18 (caspase recruitment domain family member 18)
- CDK13 (cyclin dependent kinase 13)
- CTSB (cathepsin B)
- DDX6 (DEAD-box helicase 6)
- DGKA (diacylglycerol kinase alpha)
- DGKQ (diacylglycerol kinase theta)
- DRAM1 (DNA damage regulated autophagy modulator 1)
- EMILIN2 (elastin microfibril interfacer 2)
- FBLN2 (fibulin 2)
- FNDC1 (fibronectin type III domain containing 1)
- GABARAPL1 (GABA type A receptor associated protein like 1)
- GABARAPL2 (GABA type A receptor associated protein like 2)
- GJA8 (gap junction protein alpha 8)
- HCK (HCK proto-oncogene, Src family tyrosine kinase)
- IL26 (interleukin 26)
- IL33R (interleukin 33 receptor)
- ITM2B (integral membrane protein 2B)
- ITSN1 (intersectin 1)
- IVD (isovaleryl-CoA dehydrogenase)
- KRTAP1-1 (keratin associated protein 1-1)
- LUM (lumican)
- MMP3 (matrix metallopeptidase 3)
- MTPN (myotrophin)
- NHERF1 (NHERF family PDZ scaffold protein 1)
- NPC1 (NPC intracellular cholesterol transporter 1)
- OCA2 (OCA2 melanosomal transmembrane protein)
- PDCD5 (programmed cell death 5)
- PIM2 (Pim-2 proto-oncogene, serine/threonine kinase)
- POU2F1 (POU class 2 homeobox 1)
- RAB42 (RAB42, member RAS oncogene family)
- RASL12 (RAS like family 12)
- RPA1 (replication protein A1)
- SCP2 (sterol carrier protein 2)
- THBS3 (thrombospondin 3)
- TNFAIP2 (TNF alpha induced protein 2)
- TYR (tyrosinase)
- TYRP1 (tyrosinase related protein 1)
- ULK2 (unc-51 like autophagy activating kinase 2)
- WIPI1 (WD repeat domain, phosphoinositide interacting 1)
